# AM38

Organism: Homo sapiens
Source: Harmonizome dataset CCLE Cell Line Gene Mutation Profiles
Set type: cell line
Association: gene-cell line associations by mutation of gene in cell line
Measurement: gene mutation by hybrid capture sequencing

Genes (100):
- PIK3C2G (phosphatidylinositol-4-phosphate 3-kinase catalytic subunit type 2 gamma)
- MAP3K4 (mitogen-activated protein kinase kinase kinase 4)
- MAML2 (mastermind like transcriptional coactivator 2)
- CLTC (clathrin heavy chain)
- CREB3L2 (cAMP responsive element binding protein 3 like 2)
- SLC6A8 (solute carrier family 6 member 8)
- NPR1 (natriuretic peptide receptor 1)
- MAPKAPK3 (MAPK activated protein kinase 3)
- KALRN (kalirin RhoGEF kinase)
- MAP3K12 (mitogen-activated protein kinase kinase kinase 12)
- FN1 (fibronectin 1)
- ALK (ALK receptor tyrosine kinase)
- RECQL4 (RecQ like helicase 4)
- FGFR3 (fibroblast growth factor receptor 3)
- ERCC2 (ERCC excision repair 2, TFIIH core complex helicase subunit)
- PXDN (peroxidasin)
- SERPINB1 (serpin family B member 1)
- MECOM (MDS1 and EVI1 complex locus)
- PIK3R4 (phosphoinositide-3-kinase regulatory subunit 4)
- ROBO2 (roundabout guidance receptor 2)
- TNRC6B (trinucleotide repeat containing adaptor 6B)
- NFIA (nuclear factor I A)
- RPS6KA5 (ribosomal protein S6 kinase A5)
- CLTCL1 (clathrin heavy chain like 1)
- BTG1 (BTG anti-proliferation factor 1)
- AKAP9 (A-kinase anchoring protein 9)
- RPS6KB1 (ribosomal protein S6 kinase B1)
- CDK18 (cyclin dependent kinase 18)
- ALS2 (alsin Rho guanine nucleotide exchange factor ALS2)
- GUCY2C (guanylate cyclase 2C)
- CASP1 (caspase 1)
- AAK1 (AP2 associated kinase 1)
- TP63 (tumor protein p63)
- HNF1A (HNF1 homeobox A)
- MAP3K14 (mitogen-activated protein kinase kinase kinase 14)
- VRK2 (VRK serine/threonine kinase 2)
- PAX3 (paired box 3)
- TNIK (TRAF2 and NCK interacting kinase)
- MAF (MAF bZIP transcription factor)
- CHN1 (chimerin 1)
- MAP3K20 (mitogen-activated protein kinase kinase kinase 20)
- TTN (titin)
- STK31 (serine/threonine kinase 31)
- TAF1L (TATA-box binding protein associated factor 1 like)
- FLI1 (Fli-1 proto-oncogene, ETS transcription factor)
- UNC79 (unc-79 subunit of NALCN channel complex)
- TRIM33 (tripartite motif containing 33)
- LATS2 (large tumor suppressor kinase 2)
- PAK6 (p21 (RAC1) activated kinase 6)
- NEK3 (NIMA related kinase 3)
- NIN (ninein)
- PRKDC (protein kinase, DNA-activated, catalytic subunit)
- ALPK1 (alpha kinase 1)
- TUFT1 (tuftelin 1)
- MTMR11 (myotubularin related protein 11)
- TSSK3 (testis specific serine kinase 3)
- CCNT1 (cyclin T1)
- INHBA (inhibin subunit beta A)
- MSH3 (mutS homolog 3)
- GRIA3 (glutamate ionotropic receptor AMPA type subunit 3)
- BCL3 (BCL3 transcription coactivator)
- DLL1 (delta like canonical Notch ligand 1)
- BRAF (B-Raf proto-oncogene, serine/threonine kinase)
- TLK1 (tousled like kinase 1)
- HSP90B1 (heat shock protein 90 beta family member 1)
- MAML3 (mastermind like transcriptional coactivator 3)
- CHD5 (chromodomain helicase DNA binding protein 5)
- TEC (tec protein tyrosine kinase)
- EPHA6 (EPH receptor A6)
- MYO18B (myosin XVIIIB)
- PIK3C2A (phosphatidylinositol-4-phosphate 3-kinase catalytic subunit type 2 alpha)
- CTBP2 (C-terminal binding protein 2)
- VEGFC (vascular endothelial growth factor C)
- CDK11B (cyclin dependent kinase 11B)
- TMEM123 (transmembrane protein 123)
- TRPS1 (transcriptional repressor GATA binding 1)
- HEPH (hephaestin)
- PKHD1 (PKHD1 ciliary IPT domain containing fibrocystin/polyductin)
- FOXP1 (forkhead box P1)
- ACVR2A (activin A receptor type 2A)
- NCAM1 (neural cell adhesion molecule 1)
- NR1H2 (nuclear receptor subfamily 1 group H member 2)
- CDX2 (caudal type homeobox 2)
- AURKC (aurora kinase C)
- ITPR2 (inositol 1,4,5-trisphosphate receptor type 2)
- MAP3K1 (mitogen-activated protein kinase kinase kinase 1)
- CACNB2 (calcium voltage-gated channel auxiliary subunit beta 2)
- NCOA3 (nuclear receptor coactivator 3)
- AKAP12 (A-kinase anchoring protein 12)
- BTRC (beta-transducin repeat containing E3 ubiquitin protein ligase)
- ADGRG4 (adhesion G protein-coupled receptor G4)
- PDE4DIP (phosphodiesterase 4D interacting protein)
- ADAM28 (ADAM metallopeptidase domain 28)
- CYP2B6 (cytochrome P450 family 2 subfamily B member 6)
- ITPR1 (inositol 1,4,5-trisphosphate receptor type 1)
- NUMA1 (nuclear mitotic apparatus protein 1)
- EDN1 (endothelin 1)
- CARD10 (caspase recruitment domain family member 10)
- PGR (progesterone receptor)
- ELN (elastin)
